Sulfur-containing group transferases (TTSG)
Drosophila melanogaster, FlyBase gene groups

Identifier: FBgg0001129
Parent terms: subgroup of Transferases (TRFS)
Child terms with annotated genes: Sulfurtransferases (SUTS) (10); Alkylthioltransferases (ATHT) (2); Coa-transferases (COAT) (3); Sulfotransferases (STS) (16)

Sulfurtransferases (SUTS) (10):
CG12279 CG3021 Ctu1 Ctu2 Las mal Mocs2A Mocs2B Nfs1 Uba4

Alkylthioltransferases (ATHT) (2):
CG6345, CG6550

Coa-transferases (COAT) (3):
- CG10877 (uncharacterized protein)
- CG7920 (uncharacterized protein)
- SCOT (Succinyl-CoA:3-ketoacid CoA transferase)

Sulfotransferases (STS) (16):
CG13937, CG14024, CG31637, CG31743, CG9550, Hs2st, Hs3st-A, Hs3st-B, Hs6st, pip, sfl, St1, St2, St3, St4, Tpst
